# PMC5851908 F3

Organism: Homo sapiens
Source: Enrichr library PFOCR Pathways 2023
Set type: genes read from a pathway figure of a published paper
Resource: https://pfocr.wikipathways.org/

Genes (9):
- DCC (DCC netrin 1 receptor)
- BAX (BCL2 associated X, apoptosis regulator)
- CASP3 (caspase 3)
- PTEN (phosphatase and tensin homolog)
- WWOX (WW domain containing oxidoreductase)
- MDM2 (MDM2 proto-oncogene)
- BAD (BCL2 associated agonist of cell death)
- CASP9 (caspase 9)
- APC (APC regulator of Wnt signaling pathway)

Study: PMC5851908
